Gene list: Alobar holoprosencephaly ORPHA:93925
Species: Homo sapiens
Database: Enrichr library Orphanet Augmented 2021
Set type: genes associated with a disease
Resource: http://www.orphadata.org/

Genes (113):
IGDCC3 LRP4 PODXL NINL TCF7L1 DISP1 CECR2 WNK3 TSPAN6 AADAT EFNB3 FIGN SHH SLC7A3 EMILIN3 MARK1 NKAIN1 CDON LINGO1 OTX2 IL17RD TENM3 SOX3 RPRM FBN3
CER1 TRABD2B CXADR FRAS1 PLEKHG4B RCN2 ADGRA3 FGF19 IGFBPL1 SELENOV FGF8 LAMA1 TMEFF1 CACHD1 CNMD LYPD6 ALDH7A1 STAG2 HCN4 NES PRTG IRS4 ZIC5 DLL1 VASH2
CRIPTO PTPRG EPHA7 LRP6 MID1 ROR1 VANGL2 FZD7 ART5 ENAH KIRREL1 STOX2 SALL4 RIMS4 ZIC2 SKIDA1 ACVR2B GLI2 FGF4 MSI1 GULP1 SPSB4 SIX3 MEX3A COL4A6
FOXH1 SEMA5B SALL3 RBFOX2 GAS1 TUBB2B FAT1 RND2 DNMT3B BMPR1A ZNF462 CLDN6 ADAMTS19 TGIF1 NODAL GLI3 ADAMTS20 ADGRL2 ZIC3 SOX2 GYG2 ZNRF3 RCOR2 LIN28A YAP1
PHF21B TEAD1 CRABP1 KIAA1549 CSRP2 NXN ZNF423 IGDCC4 MAGI1 PTCH1 COL2A1 HES3 PCDHB2
